renal filtration
Rattus norvegicus, Gene Ontology annotations

A renal system process in which fluid circulating through the body is filtered through a barrier system.

Identifier: GO:0097205
Parent terms: is a renal system process
Child terms with annotated genes: glomerular filtration (21)
Aspect: biological process
Evidence codes: ISO sequence orthology; ISS sequence or structural similarity

Genes annotated directly (3):
- Ppp3ca (protein phosphatase 3 catalytic subunit alpha): involved in, ISS; ISO
- Itga3 (integrin subunit alpha 3): involved in, ISO
- Comt (catechol-O-methyltransferase): acts upstream of or within, ISO

Further genes annotated to more specific terms (21):
- Adgrf4 (adhesion G protein-coupled receptor F4)
- Adgrf5 (adhesion G protein-coupled receptor F5)
- Aqp1 (aquaporin 1)
- Cd34 (CD34 molecule)
- Edn1 (endothelin 1)
- Ednra (endothelin receptor type A)
- Jchain (joining chain of multimeric IgA and IgM)
- Kirrel1 (kirre like nephrin family adhesion molecule 1)
- Magi2 (membrane associated guanylate kinase, WW and PDZ domain containing 2)
- Mcam (melanoma cell adhesion molecule)
- Myo1e (myosin IE)
- Nphs1 (NPHS1 adhesion molecule, nephrin)
- Podxl (podocalyxin-like)
- Rhpn1 (rhophilin, Rho GTPase binding protein 1)
- Rhpn2 (rhophilin, Rho GTPase binding protein 2)
- Sulf1 (sulfatase 1)
- Sulf2 (sulfatase 2)
- Tbc1d8b (TBC1 domain family member 8B)
- Tmem63c (transmembrane protein 63c)
- Umod (uromodulin)
- Xpnpep3 (X-prolyl aminopeptidase 3)
